microRNA set: GO0017134 fibroblast growth factor binding
Species: Homo sapiens
Database: miEAA, miRWalk GO mature

microRNAs (65):
- hsa-let-7a-5p
- hsa-let-7b-5p
- hsa-let-7d-5p
- hsa-miR-1-3p
- hsa-miR-100-5p
- hsa-miR-103a-3p
- hsa-miR-10a-5p
- hsa-miR-124-3p
- hsa-miR-1250-5p
- hsa-miR-125a-5p
- hsa-miR-125b-5p
- hsa-miR-1301-3p
- hsa-miR-132-3p
- hsa-miR-133b
- hsa-miR-140-5p
- hsa-miR-155-5p
- hsa-miR-16-5p
- hsa-miR-17-5p
- hsa-miR-181b-5p
- hsa-miR-183-5p
- hsa-miR-186-5p
- hsa-miR-18a-3p
- hsa-miR-18a-5p
- hsa-miR-192-5p
- hsa-miR-196a-5p
- hsa-miR-19a-3p
- hsa-miR-19b-1-5p
- hsa-miR-20a-5p
- hsa-miR-210-3p
- hsa-miR-215-5p
- hsa-miR-22-3p
- hsa-miR-222-3p
- hsa-miR-224-5p
- hsa-miR-25-5p
- hsa-miR-26b-5p
- hsa-miR-296-3p
- hsa-miR-30a-3p
- hsa-miR-30a-5p
- hsa-miR-32-5p
- hsa-miR-324-5p
- hsa-miR-328-3p
- hsa-miR-330-3p
- hsa-miR-331-3p
- hsa-miR-335-5p
- hsa-miR-342-3p
- hsa-miR-34a-5p
- hsa-miR-361-3p
- hsa-miR-361-5p
- hsa-miR-3943
- hsa-miR-421
- hsa-miR-423-3p
- hsa-miR-423-5p
- hsa-miR-424-5p
- hsa-miR-455-3p
- hsa-miR-484
- hsa-miR-503-5p
- hsa-miR-615-3p
- hsa-miR-744-5p
- hsa-miR-760
- hsa-miR-92a-3p
- hsa-miR-93-5p
- hsa-miR-940
- hsa-miR-98-5p
- hsa-miR-99a-5p
- hsa-miR-99b-5p
